hindlimb syndactyly
Mus musculus, Mouse Genome Informatics, Mammalian Phenotype annotations of single-gene genotypes

any degree of webbing or fusion of the digits of the hindlimb autopod, may involve only soft tissues or also can include bone

Identifier: MP:0014283
Parent terms: is a syndactyly

Genes whose perturbation gives this phenotype (1):
- Vcan (versican): Vcan<em1Hwat>/Vcan<em1Hwat> PMID:31669737
